Organism: Homo sapiens
Source: Gene Ontology annotations
Aspect: biological process
Evidence codes: IBA biological aspect of ancestor; IEA electronic annotation; ISS sequence or structural similarity

Genes annotated directly (4):
- AGER (advanced glycosylation end-product specific receptor): involved in, ISS (occurs in cortical layer II; occurs in cortical layer III); IEA
- SHANK3 (SH3 and multiple ankyrin repeat domains 3): involved in, ISS
- LILRB2 (leukocyte immunoglobulin like receptor B2): involved in, ISS (occurs in hippocampal formation) PMID:24052308
- ARC (activity regulated cytoskeleton associated protein): involved in, ISS; IBA; IEA

Genes annotated directly: involved in, ISS; IEA (4):
CYP46A1, GSK3B, NSG1, YTHDF1

Further genes annotated to more specific terms (34):
- SQSTM1 (sequestosome 1)
- AKAP5 (A-kinase anchoring protein 5)
- SHISA7 (shisa family member 7)
- IGSF11 (immunoglobulin superfamily member 11)
- PTN (pleiotrophin)
- DRD2 (dopamine receptor D2)
- ADORA2A (adenosine A2a receptor)
- ADCY1 (adenylate cyclase 1)
- EPHB2 (EPH receptor B2)
- INS (insulin)
- C22orf39 (chromosome 22 open reading frame 39)
- TYROBP (transmembrane immune signaling adaptor TYROBP)
- PRKAR1B (protein kinase cAMP-dependent type I regulatory subunit beta)
- ABL1 (ABL proto-oncogene 1, non-receptor tyrosine kinase)
- PDE9A (phosphodiesterase 9A)
- EIF2AK4 (eukaryotic translation initiation factor 2 alpha kinase 4)
- PRNP (prion protein (Kanno blood group))
- LGMN (legumain)
- FXR1 (FMR1 autosomal homolog 1)
- CREB1 (cAMP responsive element binding protein 1)
- STAU1 (staufen double-stranded RNA binding protein 1)
- APP (amyloid beta precursor protein)
- MME (membrane metalloendopeptidase)
- NRGN (neurogranin)
- EPHA4 (EPH receptor A4)
- APOE (apolipoprotein E)
- RELN (reelin)
- ADORA1 (adenosine A1 receptor)
- SLC18A3 (solute carrier family 18 member A3)
- ZDHHC2 (zDHHC palmitoyltransferase 2)
- ADCY8 (adenylate cyclase 8)
- FAM107A (family with sequence similarity 107 member A)
- CHRNA7 (cholinergic receptor nicotinic alpha 7 subunit)
- MIR30B (microRNA 30b)

GO term: regulation of long-term synaptic potentiation
Any process that modulates the frequency, rate or extent of long-term synaptic potentiation.
Identifier: GO:1900271
Parent terms: is a regulation of synaptic plasticity
Regulates: regulates long-term synaptic potentiation
Child terms with annotated genes: negative regulation of long-term synaptic potentiation (13); positive regulation of long-term synaptic potentiation (24)
